Organism: Homo sapiens
Source: Human Protein Atlas

Genes (50):
- ATP8B1 (ATPase phospholipid transporting 8B1)
- CABP2 (calcium binding protein 2)
- CDC14A (cell division cycle 14A)
- CDH23 (cadherin related 23)
- CLIC5 (CLIC family member 5)
- CLRN1 (clarin 1)
- CLRN2 (clarin 2)
- COCH (cochlin)
- DIAPH1 (diaphanous related formin 1)
- ESPN (espin)
- ESPNL (espin like)
- GJB2 (gap junction protein beta 2)
- GJB6 (gap junction protein beta 6)
- GRXCR1 (glutaredoxin and cysteine rich domain containing 1)
- GRXCR2 (glutaredoxin and cysteine rich domain containing 2)
- HOMER2 (homer scaffold protein 2)
- IKZF2 (IKAROS family zinc finger 2)
- KCNQ4 (potassium voltage-gated channel subfamily Q member 4)
- LOXHD1 (lipoxygenase homology PLAT domains 1)
- LRP2 (LDL receptor related protein 2)
- LRTOMT (leucine rich transmembrane and O-methyltransferase domain containing)
- MARVELD2 (MARVEL domain containing 2)
- MYH1 (myosin heavy chain 1)
- MYO15A (myosin XVA)
- MYO3A (myosin IIIA)
- MYO3B (myosin IIIB)
- MYO6 (myosin VI)
- MYO7A (myosin VIIA)
- OTOA (otoancorin)
- OTOF (otoferlin)
- P2RX2 (purinergic receptor P2X 2)
- PCDH15 (protocadherin related 15)
- PJVK (pejvakin)
- PPIP5K2 (diphosphoinositol pentakisphosphate kinase 2)
- RIPOR2 (RHO family interacting cell polarization regulator 2)
- SLC17A8 (solute carrier family 17 member 8)
- SLC26A5 (solute carrier family 26 member 5)
- SLITRK6 (SLIT and NTRK like family member 6)
- STRC (stereocilin)
- STX4 (syntaxin 4)
- TECTA (tectorin alpha)
- TMC1 (transmembrane channel like 1)
- TMEM63B (transmembrane protein 63B)
- TPRN (taperin)
- TSPEAR (thrombospondin type laminin G domain and EAR repeats)
- UCN (urocortin)
- USH1C (USH1 protein network component harmonin)
- USH1G (USH1 protein network component sans)
- USH2A (usherin)
- WHRN (whirlin)

Gene class: Hearing
